microtubule plus end polymerase activity
Candida tropicalis MYA-3404, Gene Ontology annotations

Catalysis of the transfer of tubulin dimers to the plus end of a microtubule. The reaction is reversible depending on the availability of dimers.

Identifier: GO:0061863
Parent terms: is a transferase activity; is a catalytic activity, acting on a protein
Aspect: molecular function
Evidence codes: IEA electronic annotation

Genes annotated directly (1):
- CTRG_05899 (uncharacterized protein): enables, IEA
